microRNA set: Ube2d3
Species: Mus musculus
Database: miEAA, miRTarBase mature

microRNAs (1):
- mmu-miR-335-3p
